Gene set: Epileptic drop attack
Species: Homo sapiens
Database: Enrichr library DisGeNET
Set type: genes associated with a disease
Resource: https://www.disgenet.org

Genes (114):
PRICKLE1, PIGM, SLC12A5, DNM1, ABCB1, ALAD, INS, SIGMAR1, SYN2, PRKCD, SLC1A1, CHRNA7, FAAH, CYP11A1, SLC30A1, LEP, TRH, GHRL, NOS2, ABCC2, GRIK1, ADORA2A, FGF2, AGT, PCDH19,
LETM1, GAMT, CAT, GABRA1, GABRA5, SLC8A1, DRD3, DRD2, FOS, POLG, MIB1, GAD2, NRP2, GNB3, NOS1, OXT, CNNM2, CHRNA4, CHRNA5, OPRK1, IL1B, IMPA1, POMC, STX1B, ABAT,
SCN1A, CNR1, KCNA2, ADRA1B, PTGS2, MECP2, GOSR2, ALPL, SCN1B, CDKL5, ACHE, PLPPR1, APOE, HCN1, SSTR2, ACAT1, KCNJ11, SLC2A1, MAPK10, PDYN, PNKP, CHRNB4, HTR1B, ADGRV1, SST,
IFNB1, ATP7A, APEX1, CLU, CHD2, TCF4, CRH, IDH2, HTR1A, CHRNA3, SLC17A7, CCK, TSC2, CHRM1, SLC6A2, PVALB, GABRB3, OPRM1, NGF, RBFOX1, NGFR, REST, SCN9A, GABRG2, MT3,
KCNQ2, SLC8A3, MPDZ, IL6, BCHE, PAM, NPY, BDNF, SOD2, SLC6A1, FOXG1, CHAT, TSC1, DRD1
